Organism: Homo sapiens
Source: Probes & Drugs

Targets (10):
- ALOX12 (arachidonate 12-lipoxygenase, 12S type): biochemical pActivity 5.45
- ALOX15 (arachidonate 15-lipoxygenase): biochemical pActivity 5.5
- HSD17B10 (hydroxysteroid 17-beta dehydrogenase 10): biochemical pActivity 4.6
- NFKB1 (nuclear factor kappa B subunit 1): biochemical pActivity 5.74
- NFKB2 (nuclear factor kappa B subunit 2): biochemical pActivity 5.74
- NPC1 (NPC intracellular cholesterol transporter 1): biochemical pActivity 6.05
- RAB9A (RAB9A, member RAS oncogene family): biochemical pActivity 5.95
- RELA (RELA proto-oncogene, NF-kB subunit): biochemical pActivity 5.74
- SMN1 (survival of motor neuron 1, telomeric): biochemical pActivity 5.55
- TP53 (tumor protein p53): biochemical pActivity 5.0

Compound: PD232013
